Organism: Homo sapiens
Source: DisGeNET, all sources
Class: Congenital Abnormality

Score 0.3 or more (7):
- PAX6 (paired box 6)
- FOXC1 (forkhead box C1)
- PITX2 (paired like homeodomain 2)
- CYP1B1 (cytochrome P450 family 1 subfamily B member 1)
- FOXE3 (forkhead box E3)
- WDR37 (WD repeat domain 37)
- FOXD3 (forkhead box D3)

Score 0.1 to 0.3 (12):
- KERA (keratocan)
- B3GLCT (beta 3-glucosyltransferase)
- PITX3 (paired like homeodomain 3)
- CENPF (centromere protein F)
- FKTN (fukutin)
- LARGE1 (LARGE xylosyl- and glucuronyltransferase 1)
- POMT1 (protein O-mannosyltransferase 1)
- POMT2 (protein O-mannosyltransferase 2)
- TRIM44 (TRIM family member 44)
- NCAPG2 (non-SMC condensin II complex subunit G2)
- FKRP (fukutin related protein)
- CRPPA (CDP-L-ribitol pyrophosphorylase A)

Score below 0.1, mostly text-mined (16):
- CDH2 (cadherin 2)
- FLNA (filamin A)
- DNAJB1 (DnaJ heat shock protein family (Hsp40) member B1)
- NDP (norrin cystine knot growth factor NDP)
- PAX1 (paired box 1)
- PAX3 (paired box 3)
- NECTIN1 (nectin cell adhesion molecule 1)
- RB1 (RB transcriptional corepressor 1)
- RBL2 (RB transcriptional corepressor like 2)
- SHOX (SHOX homeobox)
- SOX3 (SRY-box transcription factor 3)
- TFAP2A (transcription factor AP-2 alpha)
- HDAC9 (histone deacetylase 9)
- SOSTDC1 (sclerostin domain containing 1)
- SLC4A11 (solute carrier family 4 member 11)
- OAF (out at first homolog)

Disease: Irido-corneo-trabecular dysgenesis (disorder)
UMLS: C0344559
